# large congenital melanocytic nevus

Organism: Homo sapiens
Source: DISEASES (Jensen lab), knowledge channel; confidence from 1 to 5

A skin disease characterized by the presence at birth of a pigmented skin lesion composed of melanocytes of more than 20 cm in projected adult diameter that has material basis in somatic mutation in the NRAS gene on chromosome 11p15.5.

Genes annotated directly (2):
- NRAS (NRAS proto-oncogene, GTPase): confidence 5, MedlinePlus
- BRAF (B-Raf proto-oncogene, serine/threonine kinase): confidence 5, MedlinePlus

Identifier: DOID:0111359
Synonyms: CMNS; congenital melanocytic nevus syndrome, somatic; congenital pigmented nevus; Giant congenital melanocytic nevus; GIANT CONGENITAL PIGMENTED NEVUS; giant pigmented hairy nevus
Parent terms: is a physical disorder; is a Skin Neoplasms; is a Pigmented Nevus
